Transcription factor: RARG (retinoic acid receptor gamma) (part 2 of 2)
Species: Homo sapiens
Database: TFLink, small- and large-scale evidence

Targets, continued:
PPFIBP2, MVP, CCDC88C, ADCK2, MDK, TIMCC, ZSCAN29, SPINT2, PODXL, SYNE4, XPA, GSTP1, DNAL1, PIGC, PARP2, KLHL20, PDLIM3, TTC39C, NAMPT, GALNT16, C2orf92, ZNF367, SCD, PTCD1, ANKRD11,
EFHB, TMEM250, CTNS, CACYBP, PGLYRP2, SEMA4C, MRPL36, LETMD1, CT62, SRA1, JUNB, KDM8, BCAP31, AFF4, LMBR1L, GPAT4, NR2F6, KIF3A, ACVR2B, TRIR, AFTPH, MEF2A, PCMTD1, BRCC3, PKP2,
SLC22A5, TMEM64, MIEF2, ANKEF1, CYB5R4, GCNT3, VPS33A, FAM3B, BECN1, FAM227B, MICOS10, TLE5, EDEM1, PYM1, FAHD1, AKAP10, KIFAP3, MYL4, APPBP2, CCNT2, CPSF1, CCDC125, TXNDC11, NHLRC1, MRPL9,
TMEM37, CYP3A43, CDKN2AIP, GCH1, ERCC3, SLC25A13, COPS8, PCF11, NPM1, PDCD10, C4orf36, EPHB3, MAG, VPS4B, TNFAIP2, CARD8, THRB, RHOG, IDI1, TMEM94, SIX5, TRAV8-6, DRC9, AXDND1, NUMB,
ZNF605, COX6B1, TLK2, GABPB1, BZW1, KCTD21, PC, SMG6, NHLRC3, PTPN23, ROR2, MAPKAP1, LOC114841037, TMEM65, CDYL2, CRPPA, POLR2M, ZC2HC1C, EP400, RFESD, PA2G4, FECH, MNX1, PHLDB1, MYBL2,
ADAP1, PPFIA1, FANCD2, DCK, MAP1LC3B, EZR, RAB21, SAC3D1, VEZT, CCDC47, FXN, DHX35, SSBP4, SUPT20H, FAM177A1, MRPS16, FBXL8, MYO5C, SLC35A4, EPS15, PRKAR1A, INPP4B, PLIN2, ARRB1, ZNF260,
RSAD1, ACAT2, TSPAN3, MARCHF10, TMEM106B, ABL2, POLD4, MACIR, TGIF1, FAM161A, NQO2, LRRC23, PTDSS2, SDHB, EED, UBN2, KLC2, PROM2, VSIG8, TPRA1, JUND, DUSP2, LTBP3, JARID2, ANTKMT,
GUCA2A, MCM7, TPD52L2, SCUBE1, ABHD13, TMEM14A, CYB5R1, C17orf113, SEPTIN9, STX1A, ZNF337, PSME3, COASY, SPAG4, SIGIRR, SPEG, CCDC127, MSL2, ZNF219, HOOK1, STRADB, EAPP, CARMIL3, CNPY2, CRY1,
MGAT4B, MAP2K5, COX6C, DTNBP1, CRB3, ERBIN, PKN2, KDM1B, SYCP1, KCTD3, HEG1, SLC27A4, AVL9, PTBP1, TBC1D14, KCNJ11, ALMS1, PPP1R13B, GM2A, CDS2, EBAG9, C5AR2, TRNT1, REEP6, GRAMD4,
SPATA12, TSPO, UBC, WDR81, ATP13A3, PRKCSH, PUS1, G6PC3, IKBIP, AP1AR, HSP90AB1, ENO1, MINDY3, GNAI1, ACYP1, C17orf58, HIRA, PIK3R5, RAB8A, VPS53, BCL9L, ANKRD16, SLC33A2, TTLL3, CFAP96,
ZMIZ2, HORMAD1, NAA35, UTP4, C11orf24, TAF6L, SYPL1, CNOT2, CCDC122, TMEM161B, VWA3B, BAIAP2, CCT7, PLAAT4, STARD4, IQANK1, NHSL1, CORO2A, MAN2A2, CLIP2, ZFAND2B, NF2, NELFCD, BTBD7, TOMM6,
PLA2G6, NPHS1, ITGA6, AIG1, GTF3C5, HTATIP2, TMEM116, FKBPL, MIER1, PARD6B, FIS1, TAGLN2, MED12L, XPO4, CASC3, RNF34, SGK1, OSBP, PCDH1, HNRNPF, ZBTB14, TUBB6, TNS1, PDLIM1, USP34,
SRXN1, LRRC45, ADAM17, ELF3, FAM13B, CCDC32, SLC45A4, COL18A1, RMP64, TMEM201, GDF15, TRMT9B, PSMD9, IGHD3-9, CLDN4, ETV3, UQCRQ, TRIM52, GRIP2, NARF, TRIM24, S100A2, PXDN, POP5, PLAGL2,
TNFAIP8, RASSF1, PPP5C, RNF168, YTHDC2, KMT5C, PAFAH1B3, ACOT8, CHST12, PDZK1, VAMP7, HSPB1, RPL7A, CYP24A1, NOL3, NIPAL1, ZNF57, CABLES1, BRD3, WSB1, TMEM225B, DAP3, MPPE1, ATXN2, TNNT1,
TOB1, NRCAM, KEAP1, RANBP1, MTSS1, FGFR1, CERK, THOC7, ASB7, CELF4, RRM2B, RPL23A, MRPS18C, EPHA1, CTBP1, LAMTOR1, FGFBP2, TMEM79, SYNPO, MAPK6, RAB3D, TMOD2, ACSS2, ARMH2, ANKRD18A,
GRIFIN, PROSER1, NFASC, MAP2K1, B4GALT3, PHACTR2, RPE65, NELFE, ANKRD39, LAD1, GPX4, TAF9, CUL4B, WWTR1, GSTZ1, TRIM6-TRIM34, ARR3, RAB1B, PLD2, DMXL2, GPD2, CALD1, MCL1, ADIPOR1, DAPK3,
ZNF624, TRIM6, REL, BOLA3, DLD, ZNF891, ARG2, RSL24D1, SRSF3, ANKRD29, MUC1, DDHD2, MLPH, TMEM135, POMT1, TMEM187, USP8, SYMPK, EPS8L1, OGDHL, ZNFX1, XPC, EPHA7, SEC62, TMEM219,
FAM168B, JAK1, KIF1C, EFCAB13, PPP2R5A, C1orf21, TTC28, UMOD, ACO1, STK11IP, WDR77, ATP6AP1, MAPK1, THOC2, ZNF282, ADAMTSL4, PCBP2, TGFB3, C19orf44, RUFY1, TM2D1, CITED2, VASN, HSD17B4, ANKDD1A,
MAP3K12, VAMP3, AKTIP, PGGT1B, FBXO45, CHAC2, PRDM10, MAP4K4, PELO, DLG5, PSD4, PDZD8, RBAK, ANKIB1, RARA, MRRF, CORO1C, TTYH3, MRPS23, CANX, CACNA1D, ZFP36L1, NATD1, HSDL1, ZNF821,
CYP4F8, ENPP5, WIPI2, SREBF1, DENND4C, COPS4, PRXL2B, RETREG2, ZKSCAN2, PHF21A, DHCR24, CDC50B, ZNF569, CENPBD1P, IL11RA, ZNF497, ZC3H10, MYZAP, PIGN, BOLA1, FAM209A, DNAAF3, STXBP1, EMC6, CYCS,
PFKFB3, BAZ1B, CA13, MRPS27, GADD45B, CASTOR3P, ROM1, IRX3, EIF5, PPIP5K2, ZNF428, COA8, FOXC1, PTPN12, RPH3AL, CLINT1, TFB1M, DNTTIP1, SNED1, IFT56, POLM, PCNA, TG, E2F3, HHAT,
EDIL3, PDS5B, QSOX1, PML, SLC4A8, SLC2A4, KHSRP, MIB2, MARCHF3, PALS1, CKS1B, DPP9, ALDH3B2, ANKRD13B, MAPK11, UEVLD, STX16, CLMB, FAM53C, MVD, RPL37, CAMSAP2, UPF2, TEPSIN, NBN,
SLC35F5, DDB2, CBFA2T3, LRRC61, UBE2D2, EFNA1, TNPO1, ADPRM, PRCC, POLR1D, CAPN15, DLGAP4, MYRF, TTYH2, SLC36A1, UGP2, ZNF503, COQ10B, DPP3, KLC1, SMTN, BFSP1, CNNM2, HSBP1, VAMP4,
STEAP3, DDX59, USP35, DPY19L4, CYB561, ACADVL, CLMN, CERCAM, TM7SF3, ABCC3, MISFA, DCAF17, U2AF2, ST13, CARMIL2, EIF1, MINDY2, ZNF10, MZT2A, B3GNT3, WDR47, TIMM22, NDUFS7, CTNNA1, UBE2Q1,
RAC3, KMT2C, ANLN, FANCA, CDCA4, PATJ, RAB11A, NAA80, ING2, TMPRSS2, PRSS27, IDH1, PIAS2, MYO18A, CRABP2, PMPCB, BCAS1, LHX2, PRSS48, MYG1, CCDC24, NPB, ARFRP1, ERBB2, ALDH5A1,
GCHFR, PRICKLE3, BCAS4, ACTR8, METTL8, ABHD5, MZT2B, DNAAF1, PTGR2, POLR1G, PPP1R12B, PRRT1B, SYCE3, SERPINB1, VMP1, RAB11FIP5, ZNF674, LUC7L, RNF13, GAA, KLK8, NDUFB2, THBD, PACS1, LY6E,
ZNF594, TRAF3, TMIGD3, TIPRL, TRIM26, TOMM40L, SP7, SEC11A, PMAIP1, EFHD2, ETFA, PHF10, SLC25A39, NAGLU, TBC1D22A, CAPN8, CTSH, ERVW-1, RPS19, LRRC8D, TRAF2, STMP1, ZFYVE16, AKT2, KLF16,
OCEL1, TMEM121B, PHTF2, TRNP1, PSMD14, CCDC9, AFG2A, KRABD5, TANC2, FAM53B, PLAAT3, CASP9, CA5A, ATL3, POU1F1, COX18, SOX13, RBM19, POC5, TOR1AIP1, SLC25A11, SH2B1, QKI, ALKBH1, SERPINI1,
GNA13, GPHN, GATC, EXD1, MAF1, PITX3, NQO1, SNX16, SPIRE2, NFE2L3, ABCC1, POU2F1, HSPA1A, WNT7B, KIAA1217, CCNP, SRD5A1, MAP6D1, DLG4, SPECC1, TMEM14B, PDE8A, GXYLT1, LENG1, RNF207,
DARS2, TLE3, EEIG1, DNAJC25, ARHGEF11, PLEK2, PCTP, MCUR1, SBNO1, RIPOR1, TLN1, ENDOV, TBP, IPO4, SERPINF1, PNISR, SNRPA1, CHTF8, CASP7, DUSP3, CNTROB, CHST15, PRRC2B, CHCT1, PHF19,
RNF31, RALB, RARG, PALM2AKAP2, CNOT9, GRHL2, GUCA1A, PLK3, CD55, LAMTOR4, KCTD5, LRP3, UNC79, CLK3, HBP1, CELSR3, SMAD3, SLC12A5, RPS18, ANAPC7, MVB12A, RAD17, RIN2, SLC16A13, APOC3,
CRISP1, EFEMP2, TMPRSS13, FH, PGCKA1, ITPKC, KDM6B, PRUNE1, SPAG1, UNKL, BCL2L1, GGACT, KCNG3, CNKSR3, MSH2, CLTC, IGHD3-10, RXFP3, AMDHD1, HELB, LGALS3, IZUMO4, FRS3, OSBPL1A, MED22,
CASKIN2, TOB2, REV1, SENP1, LIPT1, PDK4, IST1, WDR11, ZNF808, ALDH1L2, ORMDL1, SNX1, TINAGL1, SNRNP35, WDR72, FRA10AC1, PRKACA, ACOX3, CDC14B, IDH2, ENTPD8, CIB1, GOLIM4, ARPC1B, ZBTB45,
SEC14L5, CENPX, LEMD3, ATF2, SFMBT2, GRK6, LTBP4, KIAA1671, PPP2R2D, ZCWPW1, SUPT4H1, AHI1, TSTD1, C7orf33, NDUFB9, SMURF1, HPS3, POP1, MIEF1, RCCD1, INTS10, TMUB1, CCNT1, ZFHX3, LMTK3,
PRKAA1, HNRNPH1, FBXL17, DEDD, ZC3H7A, LPP, DNAH11, TMEM232, TEF, PDE12, EP400P1, MB, MACROD1, CDNF, PNRC1, MYO5B, THUMPD3, BRF1, ZNF768, PFN2, RPS6KA4, HEXIM1, M6PR, CTDNEP1, IMPDH1,
PERP, CNP, TSC2, NANP, FGF13, GRAMD2B, PFN1, ELF1, PIK3AP1, MOSPD3, SH2B3, PRMT7, CEMP1, PPP1R10, PSTK, SEMA3F, NPC2, MEPCE, PARL, PARP6, NDST1, BAIAP3, CGGBP1, TRIAP1, NCBP2,
NCBP2AS2, BST2, CLIC2, MAN1B1, DYNLT4, FLYWCH1, CTTN, DUSP22, SLC9A5, NAA30, CCDC85C, FRAT2, ACACA, NRP1, APBB3, DDX21, UBL4A, HPN, MED24, LTC4S, GPR160, ERP29, CDK5RAP1, TMEM60, AGPAT3,
MED26, MCF2L, ALDH7A1, PSMD7, VPS4A, NPRL2, SEPTIN10, NR0B2, NAB2, PXYLP1, WDR53, SCN8A, GRIN3A, PCGF1, ACADM, AMOTL2, UNC93B1, MRPL20, SOWAHB, DCTN5, FAM217B, QNG1, MAEL, ADSS1, PARVB,
FAM174B, ABHD1, OXA1L, IPO11, IVNS1ABP, RAD23B, CLPTM1, COP1, PPP1R11, SMYD5, CLBA1, SP4, NR2F2, VAV1, DNAJC16, GTPBP3, PIGT, ANXA9, CCNDBP1, AADAT, NIPSNAP1, SIKE1, SIAH2, STT3B, MPC1,
MCRIP1, SMPD4, IL5RA, TXNDC15, MED8, TBC1D30, PPP1R9B, PEX2, RPL28, SDF4, FAM151B, ATM, MAP3K8, CHLSN, ZNF446, LTBR, NME2, TNRC6C, ZSCAN5C, PEX3, TBC1D7, MXD3, UBE2D4, LOC645967, CHIT1,
CDC25B, HNRNPA0, SCML2, GPR87, NDUFA3, RNF19A, RBIS, ZNF839, AP1S1, PM20D1, VPS37C, COMT, RSPH3, MRPS6, HCAR1, STEAP4, ME1, TRIO, ZBTB43, ZNF570, CDC23, SLC25A29, PLEKHG4, FPGS, TTL,
LSM2, ZDHHC5, CGN, PPP1R13L, DST, C1orf53, WDR4, KIF11, MAPKAPK2, ARHGEF38, ABCF2, SLC25A32, LIG4, PDS5A, IFRD1, GSK3A, ENTPD1, TMEM63C, FASTKD1, MTG1, TMEM268, CDH13, TP53I3, ZBED3, CNIH1,
NFYC, AGAP3, CYP3A7, ZFP41, UBE4A, KLHL8, CDK5, DNAJC5, ATXN7L1, FBXO41, ABCG1, NFKBIA, TPRN, RPS14, HACD2, ZSCAN30, SNRPA, NUDT4, LIMA1, CTSB, ACY1, GALNT7, NR1H3, PDXK, CREB3L4,
GANAB, CEP89, TMC5, SETDB1, CTNNB1, ZNF564, MGAT4A, FBXL2, RP1, IAH1, DOT1L, SEZ6, TRAK2, LMLN, HIF1A, BICDL2, UNK, MYL12B, SPG7, ABHD6, GMFG, PGAM5, PRR15L, ATP11B, NDUFAF3,
MMP11, VARS1, FAM3C, MRPL51, RAP1GAP2, CAV2, ZNF438, SLC30A6, TMEM243, LRP12, SLC35F2, TBC1D1, PLA2G12A, HOXA13, PPP1R3G, CHFR, FZD9, PDSS2, PIGZ, CRTC3, RNFT1, SPATA2L, YIF1B, RNF128, GLTP,
ZNF622, BDKRB1, UBE2J1, HNRNPK, MAP2K3, TBCD, ATXN7, NINL, RNF121, TBC1D16, BIN1, SLC4A1AP, OSBPL8, AKT1, TP53INP2, CREB3, CXorf58, RPL36, MKRN1, EID2, CCDC57, FITM2, SLC1A5, TGFBI, DACT1,
NUDT19, PKD2, RCOR3, LARS1, C11orf71, PTBP3, SLIRP, MED9, AK6, LAMA5, SUCLA2, ESYT2, NFIB, PIM3, CBLL1, RAD51B, SAXO2, SOCS4, HSD11B1L, HSF1, SEPTIN5, DYNC2I2, ELOF1, NHS, SEH1L,
MICOS13, SLX9, SPRTN, ZMYM2, FDXR, H2BC11, LAMC1, YIPF3, ANKRD13D, KAT6B, ELAPOR2, TMEM132A, ZBTB17, PLEKHG3, PTGR3, DENND2D, LDLR, ZNF169, ATL2, THEM6, MKNK1, BNIP1, TMEM150A, CYC1, SNAP29,
DONSON, FASN, KRT8, ZNF879, MTMR10, HAUS4, NFKBID, SALL4, MFN2, SCN4B, RARB, FANCL, KLC4, GAS2L3, TPM1, MDM4, TRAPPC14, CIB2, AHRR, SH3BGR, TNPO2, PPIA, RHBDD3, PKP4, RGL2,
SVBP, MRAS, JDP2, TMPRSS4, CLCN6, MTCH2, PGRMC2, ADA, SKIC2, BPNT2, ARNT2, CA11, KANSL1, TECPR1, FA2H, ATP6V0C, ZNF771, CYBA, CNOT8, POMP, STK3, SUPT3H, STYXL1, CCDC71, PTP4A1,
CNIH3, LCA5L, ZNF800, ARIH1, CRACR2B, GFAP, MIOS, CCND1, NANOS1, FGFRL1, HP1BP3, NMRAL1, ZBTB7A, IQCC, XPO1, SREK1, DNAJA2, TPGS2, SULF2, NAXE, MPDU1, PIEZO1, MYADM, LEO1, CMTM8,
SUSD1, ZNF721, ADAMTS18, MDC1, FOXP1, EFHC1, SPATA2, PLEKHA7, CLDN6, RGMA, YWHAZ, RABEP2, ITPKB, TLCD2, METTL25, IRF2, RBM24, PCNX4, DNAJA3, HMCN1, ZNF468, LNP1, MYO1D, TSKU, SEC13,
MRPL2, ORC2, FXYD3, ITGB5, ZKSCAN5, PTPN11, ADARB1, C7orf25, SLC25A35, ATG16L2, PGAP6, ALKBH4, ESCO1, POLR3G, UBIAD1, NOD1, CENPB, KPNB1, DMPK, TRAP1, NADK, PPIC, NAP1L4, PVR, SLF2,
ABCD3, KRT15, PATL1, CEP70, RMND5B, PRR5, ABRAXAS1, RBM7, BAIAP2L1, CUL3, KIF13B, SLC38A10, MRPL4, APOA5, CD83, ESRRA, SPSB2, CCL26, RPL6, OSR2, NFKBIE, RBM48, CIPC, SYVN1, UIMC1,
PABPC4, SLC25A19, PPHLN1, ACAD9, RANBP17, NXN, B3GALT4, CRYZL1, NTN4, PPP2CA, SLC19A3, PYGB, SRI, VSIG10L, TMEM222, C9orf152, LAMTOR2, MYO9A, PCID2, PTRHD1, PPM1B, CAMSAP1, IRAK3, RGS14, SLC39A7,
RTL6, GNPDA2, AFAP1L2, ATP5F1E, PSMA5, TESC, EXD2, PITPNM2, TIPARP, SKIDA1, ZBTB24, SEC24A, SIN3A, SLC26A4, UPP1, NOM1, EPC1, KITLG, TSPAN14, SMARCA1, MKNK2, SLC35B4, ELMOD2, USP39, ZNF687,
RNF4, EHD4, SYT5, UQCRC2, RIC8A, SAXO6, AP5B1, PTER, ARFGAP1, ZMYND8, PUS10, GABARAP, SACK1A, PRR7, GLRX, TMED3, RPL27A, CEP95, CPSF2, RABL3, HMMR, ABCD1, CBX8, ELMOD1, PSMG1,
UBAP2L, NXF1, MAF, PRPF4, TULP3, MT-ND4, HMGN4, PNPLA7, GAB1, SLC16A6, ABHD17C, PLEKHD1, MAGOH, VWA8, HCFC1, NIFK, YJU2B, PIPOX, CAMK1D, MTHFR, SEC24B, TMEM53, ALOX5AP, PHPT1, CD22,
TRIOBP, USP42, MIF, PCGF3, GPR158, PXMP4, NKX2-1, PRXL2A, WSB2, NRG2, FAM120B, GSTO1, INS, TBX2, LZTS2, HIKESHI, DIAPH1, NLRX1, POLDIP3, EXOSC8, SERPINB6, CDK17, PPP1R21, PTK2, FAM24B,
GRM8, RFC5, EHMT1, DRC3, CCDC59, F3, NUP98, DAAM1, EXD3, TMEM11, KIAA1614, SHC1, MT-ATP8, SCAF11, KIF21A, IRF9, ZNF254, C19orf47, SENP5, SPATA33, LPIN3, TTLL12, CLIC1, MRC2, S100A10,
ATXN1L, CHPT1, PHACTR4, FAM178B, CHMP1B, IQCK, TPPP3, COG4, CHCHD5, ITGB3, MED13L, ITPK1, ITGA10, CYP51A1, NKAIN4, TMEM229B, CRIPAK, ARHGAP4, BBC3, SPRED3, AKAP1, KLK9, NCOA4, SYT17, MRPS9,
H2AZ2, TFPI2, BARD1, CEP83, CSRNP1, NCOA1, XRCC3, SLC26A11, PTEN, EHBP1L1, SPATA18, GARNL3, EFR3B, SORL1, BCL7C, SMG7, MDP1, TMEM62, LRP6, FNIP1, MOB3C, SNX30, PARP12, LRRC42, CYP1B1,
PRKCD, ZNF395, CBX5, B3GLCT, TRIP10, USP25, GOLT1A, POM121C, AIFM2, ISYNA1, PCBP1, SSR4, C1orf174, DRC10, SND1, USP3, ARL4A, SFT2D3, PEX13, NDUFA7, FYTTD1, SMG9, RPS6KB2, GGT6, HNRNPL,
HRK, TAF10, PIGR, STAG3, NSMCE2, SLC25A16, SETD9, ADGRG1, CRCP, MAD1L1, MBTD1, EXT1, ZNF84, ASCC2, JMJD7, MLLT6, MET, COXFA4, PIGW, OXSR1, HGH1, AVPI1, MRPS28, EGLN2, SRCIN1,
PPAT, F2, PHC1, ABCD4, EEPD1, C8orf82, PTP4A2, LPCAT4, FXR1, PNN, MYO5A, USPL1, S100A14, GPI, THOC6, MNT, NEK2, SRR, RBMS1, CIMAP1B, RPS6KL1, TRIM37, MOB4, NAALADL2, PITX1,
RPS3, BCAS3, MSRB2, NUBP2, MYO1C, FRAT1, KCTD15, ZNHIT1, CDC42EP4, EXOC6, SEPTIN2, C2orf76, SLC22A4, STYX, S100PBP, GFM1, LIMCH1, FGD6, CYP4F22, HSPD1, CFAP69, SHFL, ZBTB35, CNDP2, GREB1,
AATF, ATRAID, KLHL35, TMCO4, PATZ1, UBQLN4, PRSS22, SPATA20, ZGPAT, MBTPS1, TEX264, MYPOP, BTG2, ATP5PB, PTGS1, LARP1, GPRC5C, ERMAP, RHOA, TRIM33, DGKH, NCOR1, CEBPA, SLC45A2, DLGAP3,
CMBL, ATP6V0E2, LEMD2, TRIM3, ZNF580, MAX, BCAR3, CD2AP, CGREF1, STIM2, AP5M1, RFX1, IL4R, IER5, NFAT5, DIP2A, ANKRD28, PSMA4, CDH8, PLCG2, ZC3HAV1, BCAM, ATXN7L3, HPCAL1, TTI2,
ANXA5, PRKCZ, TPT1, ZFYVE21, HIBADH, SUN1, RND2, TMPO, SYK, DCLRE1B, BCL3, STAM, PPFIBP1, DRAM2, H2AC11, SH3RF2, HCFC2, RAB10, CD274, SPAG9, PIK3CA, TEX30, SMURF2, SEC23A, CALM2,
USP32, TET1, NR4A3, ANKRD13A, ST3GAL3, KMT5B, BORCS7-ASMT, TOM1L2, ZFP91-CNTF, SPATS1, ZDHHC8, PHKA2, USP43, SLC29A2, CREBRF, ODAD3, SLC25A23, CCDC91, GSPT1, UBE2I, RSBN1, SHB, MRM1, FBXO31, CENPA,
MIMS2, GPD1L, SRSF9, NOTCH1, ELAPOR1, PEF1, USP53, GATA3, TPO, RNF208, L2HGDH, ZNF292, FASTK, FRY, FAH, LPIN1, IGHD3-3, ZSWIM3, SLC41A2, RNPEP, PPARD, POLR3B, TMCC1, NR3C1, CETP,
RTEL1, ITSN2, PPIB, CLCN3, BRD2, IMPA1, STRN, GRINA, GPR39, NPLOC4, ZNF592, RPL32, PHTF1, CSAD, ABCB9, TMED1, CACNG6, VCPKMT, CREM, TENT2, TPRG1, EMC8, SMPD2, HOXA4, ZNF691,
PRAG1, EIF5B, ALG2, NEK10, CKAP5, NDUFB1, TMEM44, PRPSAP2, BGLAP, EPHX2, C6orf89, TSEN2, MLST8, RNF167, DIP2C, TMBIM1, RAB7A, FRMD6, GALNT6, SLC44A1, POFUT1, ESRRG, SKIL, ALDOC, SUPT5H,
CDK5RAP2, ZNF639, NEMP1, SPPL2A, MICAL3, GCC1, GRID2IP, DAAM2, MTTP, ATP5MC2, HLA-F, SPEF2, KRIT1, RBBP6, FBXL13, WDR89, CTBP2, HSPE1-MOB4, RBM18, TFAP2C, SNTA1, BRME1, PEX14, CAMK2B, NR1D2,
ACTR3, COX5A, DHRS3, THEM4, ASNS, ZNF44, INSYN2A, FAM216A, SLC2A1, IL15RA, CENPO, FAM229A, ARHGAP5, TSEN54, ISLR2, LNPEP, NT5DC3, ZFAND3, SQOR, PIGO, ABHD2, H3-3A, SRC, UBL7, NCOA7,
NUDT4B, RRM2, SAMD4B, ZNF527, ARHGAP23, VPS50, SLC48A1, ZWILCH, SCN1B, SERPINB11, CD70, SLC16A3, PRKAG2, ACTB, STK11, SLC5A3, SUN2, EIF2AK1, RUNDC3B, KMT5A, GLUD1, STX18, CSTB, PPFIA4, GTF3C1,
TLCD1, PKM, RGS3, MOB3A, RMDN2, MFSD8, LONRF1, NECTIN2, PUSL1, SELENOW, PRR3, TGM1, SARDH, MRPS2, COX10, CHD1, IFT140, POLD3, SEMA6C, GEMIN5, FAHD2A, RMC1, TTC39A, ZCCHC2, RAB25,
SIVA1, ZNF32, ZBTB41, DDX5, BACE2, TRMT2A, DNASE1, HIPK1, FBP2, FZD5, TMEM185B, COPS6, COX6A1, RAB5B, NEIL1, AFG3L2, MPZL2, SHLD3, C2CD2, CMTR2, NRDE2, PTPA, PREP, TMEM8B, PHC2,
STXBP4, ZNF212, HOMER3, THAP4, APAF1, EDEM2, ENY2, MAGI1, PET117, DEF8, TMEM150C, ZNF296, TRIM9, FOXK2, KCNF1, DSN1, AKAP8, ESRP2, UBE2A, PITPNM1, HSPE1, TDRD5, MVK, RAB19, VAV2,
COPRS, HOMER2, KRT7, SIRT6, HIBCH, MAP2K2, RAB3IP, NISCH, OTX1, AK7, KDM2B, ATXN2L, CCDC126, ACTR6, NDUFAF8, RAD9A, PCBD1, MX1, OTUD1, VWA2, BCL2L11, DRAM1, PRICKLE2, CDKN1B, SPIN1,
TBCEL, POMT2, SLC25A12, RBM20, CORO7-PAM16, GAB2, TBL3, MRPS18B, CAND1, ZNRD2, SRGAP1, TGIF2, TRHDE, TENT4A, PICALM, NUDCD2, RHOBTB3, TXNDC5, NOXA1, CNR1, PLD1, SH3PXD2B, CDC42SE1, KAT6A, RFWD3,
MFAP1, LFNG, MLLT10, EIF3H, TUBB4B, HMG20A, DGKA, XPNPEP3, KANK1, SPINT1, FAM182B, RRAGC, EDRF1, RECQL5, COMMD3-BMI1, NR2C2, RGS9, FAM47E, PPFIA3, IL17RB
